adult locomotory behavior
Xenopus tropicalis, Gene Ontology annotations

Locomotory behavior in a fully developed and mature organism.

Identifier: GO:0008344
Synonyms: adult locomotory behaviour
Parent terms: is a locomotory behavior; is a adult behavior
Aspect: biological process
Evidence codes: IBA biological aspect of ancestor; IEA electronic annotation

Genes annotated directly (4):
- sez6l (seizure related 6 homolog-like): acts upstream of or within, IEA
- dmrt3 (doublesex and mab-3 related transcription factor 3): involved in, IBA
- btbd9 (BTB (POZ) domain containing 9): acts upstream of or within, IEA | involved in, IBA
- sez6l2 (seizure related 6 homolog like 2): acts upstream of or within, IEA
